Set: S15/NS1, RNA-binding
Species: Homo sapiens
Database: Harmonizome dataset InterPro Predicted Protein Domain Annotations
Link: https://www.ebi.ac.uk/interpro/entry/IPR009068
Set type: protein domain
Association: protein-protein domain associations by sequence similarity to domain signatures
Measurement: association by computational motif search

Genes (7):
EPRS1, GARS1, HARS1, MARS1, MRPS15, RPS13, WARS1
